Organism: Homo sapiens
Source: Enrichr library lncHUB lncRNA Co-Expression
Set type: genes whose expression correlates most with the named gene across public RNA-seq samples
Resource: https://amp.pharm.mssm.edu/lnchub/

Genes (100):
ACAD11, ACADL, ACSM2B, ACTA2, ADCY5, ADPRH, ADPRM, ADSS1, ALPK2, ANGPTL4, ASPA, AVPR1B, BNIP3, BTNL9, C2orf78, CAMK1, CBX7, CCDC197, CCDC28A, CDK18, CFL2, CLTRN, CMC4, CNDP2, COL23A1,
COXFA4L2, DAB2, DPY19L2, DYSF, ELAC1, ENPEP, ENPP3, EPHX2, ESM1, EXOC3L1, EXOC3L2, FBXL5, FBXO16, FBXO17, FLT1, FRZB, FTO, GIMAP1, GIMAP1-GIMAP5, GIMAP5, GIMAP6, GIPC3, GLB1L, GPR4, HERPUD1,
HSF4, ITGA8, KANK2, KSR1, L3HYPDH, LDB2, LIX1L, LYSMD4, MAF, MAP3K7CL, MLYCD, MPI, MTCP1, NMRK1, NOL3, NOTCH4, NPHP3-ACAD11, NRIP2, NRP1, OGG1, P3H2, PCOLCE2, PHKA2, PLIN2, PLPP1,
PLVAP, PNPLA7, POPDC2, PPDPFL, PPP1R3E, PRUNE2, RCBTB2, RNF185, SERINC4, SLC28A1, SLC3A1, SLC5A10, SLC6A3, SLC9A9, SMIM10, SMPDL3A, TCN2, TM4SF18, TMEM220, TMEM37, TNFSF12, TSPAN18, UBA5, UFSP2, ZNF395

Gene set: LINC01229
